Transcription factor: ZNF526 (zinc finger protein 526)
Species: Homo sapiens
Database: ChEA3 tissue library, upper GI
Content: genes co-expressed with the factor in samples of this tissue

Co-expressed genes (300):
RGR, RPL21P108, PREP, RP11-26H16.1, FABP5P2, MST1L, RP11-270C12.3, AP000361.2, RP11-486M3.3, EEF1GP8, RP11-360O19.5, HMGB1P20, UIMC1, NAA16, RPS26P47, RP11-301M17.1, YIPF7, RP11-83M16.3, RPL7AP34, TMEM100, ACOT8, SHISA7, ATP6V0E2, RPL5P14, RPS2P24,
CGB1, CTD-2651B20.2, TEX35, PDE11A, ZNF648, CHIT1, RP11-106J23.1, RP11-624D20.1, RPS26P3, RNF135, DCT, RPL23AP29, S100G, RP11-16E23.4, CCNF, SLC25A52, AC098828.3, PIN4P1, RP11-883G10.1, CXADR, HLA-DRB6, NKAPP1, RP11-572F4.1, RP11-706O15.8, NAGS,
NOXO1, CLIC1P1, ZNF321P, RP11-3K24.3, ZSCAN32, ZNF433, RP11-211A18.2, RP11-551L14.7, CYS1, AP004290.1, PMS2CL, CTD-2528L19.4, MTND4P30, RP11-140L24.3, AL031664.1, TTF2, HSPB1P1, ING2, OR7E109P, TUT1, AC007000.10, MIA, CYP2C9, SCNN1D, ZNHIT6,
NDST4, WNT9B, NT5C3A, FTH1P7, MTCO2P19, RP11-734J24.1, MTFR1L, TLK1, RP11-471G13.5, SPRY4, FGF18, SMG9, MASTL, RRN3P1, AC019050.1, CLCN3P1, RPL29P25, ST20-MTHFS, RPL5P11, CBARP, AC016712.2, RPL21P135, RP11-390K5.1, RP11-133N21.7, PCDH11X,
TUBD1, RPL13AP23, DYNLT2, TVP23CP1, DNPEP, ZBTB25, NOSIP, TSGA13, VPS4A, TIMCC, SURF2, MCTS2, SLC25A46, MST1P2, CCDC102A, CDRT4, ZDHHC5, MANSC1, ZNF431, IL27RA, SNCG, ARHGAP42P4, RADX, ATP6V1G1P7, AC104451.2,
SVIP, CCDC174, CNIH4, LVRN, HUNK, NCR1, TEX56P, RP1-34L19.1, ELP1, RPL7AP31, RPP30, GNB3, RP11-244E17.1, LRRC9, ARMH3, PSMB2, PTPN9, RP11-162A23.5, SP110, TERB2, IL12B, TPTE2P6, AC005086.2, WDR62, FAM124A,
PNMA3, GABPA, SLCO1C1, RPS20P33, RPL31P11, CLCF1, RPS24P18, FAM193A, SMIM3, RP11-490K7.4, PSMD8, ZNF713, CCDC126, AC000095.12, ENOSF1, RPL36AP10, PTCD1, TMEM170A, RP11-157F20.1, CNTNAP3P1, SMARCD1, CDK4P1, CISH, RP11-209M4.1, RP11-824M15.3,
GTF2H1, PIP5K1B, RP5-1028K7.3, RP11-309L24.4, RP11-21G15.1, RP11-448G4.2, TMSB10P2, SPIN1, TIGD2, KIRREL3, MARVELD2, MYH4, PECR, BLNK, ALKBH8, FN3K, CYP4V2, FHDC1, CDC14A, RP3-337H4.6, TNFSF15, RARS1P1, RASGRF1, ZC3H6, HADH,
RP11-456P18.2, TSHZ3, RBMXP4, RP11-632C17__A.1, C1D, STRN3, KIF25, RP5-961K14.2, CLTCL1, RP11-744K17.8, ADAM28, CWF19L2, ZNF615, PSMD7, IRGM, H3C1, DCLRE1C, ARK2C, TMEM39A, ILKAP, NAA25, FGF22, TMEM260, NUP62, CREB3L2,
RPL21P17, CCDC183, AC013399.3, EDEM3, ATP1B4, ADAMTS16, MTND1P22, FCF1, CASP6, ZNF101, APOL3, HRC, RASA2, RP11-64K12.1, ZMAT3, RP11-15G8.1, BTLA, YDJC, PIAS4, ASPSCR1, GNB1L, ANKS1B, CTC-539A10.7, EFNA4, IDO2,
ASCC1, POTEJ, BRAT1, TBX2, DENND2A, ZNF763, NAGPA, TIAL1, IGHVII-44-3, STK31, SSPOP, ZNF415, TTLL3, PPP1R27, CSPG5, OR7E55P, MRPL57, RP11-646I6.3, TLCD4, RP11-542C16.2, FLG2, ZNF253, COPS7A, RPL21P43, ZFPM1,
SLF2, APH1B, SLC68A2P, MAGEA10, HSD17B4, RHOBTB1, ENPP7P10, SMIM11B, TEDDM1, TPMT, AFG2A, HOOK2, CBLC, ZBTB21, LGALSL, FBXL21P, CYP20A1, PCDHB13, TLR10, RIMKLBP2, KRT42P, CDK14, SLC16A10, OXR1, STX16-NPEPL1
